Set: DG(16:1n7/0:0/20:2n6)
Species: Homo sapiens
Database: Harmonizome dataset HMDB Metabolites of Enzymes
Link: http://www.hmdb.ca/metabolites/HMDB56165
Set type: metabolite
Association: protein-metabolite associations by manual literature curation
Measurement: association by literature curation

Genes (108):
- PLCE1 (phospholipase C epsilon 1)
- PRKCZ (protein kinase C zeta)
- PNLIPRP1 (pancreatic lipase related protein 1)
- PRKD1 (protein kinase D1)
- PLEKHM3 (pleckstrin homology domain containing M3)
- PRKCQ (protein kinase C theta)
- RASSF1 (Ras association domain family member 1)
- PLCD3 (phospholipase C delta 3)
- CDS2 (CDP-diacylglycerol synthase 2)
- DGKG (diacylglycerol kinase gamma)
- PRKCE (protein kinase C epsilon)
- ARHGEF2 (Rho/Rac guanine nucleotide exchange factor 2)
- DGKE (diacylglycerol kinase epsilon)
- PLCH2 (phospholipase C eta 2)
- RAF1 (Raf-1 proto-oncogene, serine/threonine kinase)
- PLCD1 (phospholipase C delta 1)
- GMIP (GEM interacting protein)
- AWAT1 (acyl-CoA wax alcohol acyltransferase 1)
- UNC13A (unc-13 homolog A)
- PLCB1 (phospholipase C beta 1)
- KSR2 (kinase suppressor of ras 2)
- PGS1 (phosphatidylglycerophosphate synthase 1)
- KSR1 (kinase suppressor of ras 1)
- CDS1 (CDP-diacylglycerol synthase 1)
- PLPP2 (phospholipid phosphatase 2)
- ARHGAP29 (Rho GTPase activating protein 29)
- PLCB2 (phospholipase C beta 2)
- STAC3 (SH3 and cysteine rich domain 3)
- PLPP1 (phospholipid phosphatase 1)
- SGMS2 (sphingomyelin synthase 2)
- DGKD (diacylglycerol kinase delta)
- CIT (citron rho-interacting serine/threonine kinase)
- DGKI (diacylglycerol kinase iota)
- ARHGAP45 (Rho GTPase activating protein 45)
- PRKCB (protein kinase C beta)
- LIPF (lipase F, gastric type)
- DGKH (diacylglycerol kinase eta)
- PNPLA4 (patatin like domain 4, phospholipase and triacylglycerol lipase)
- TRPC7 (transient receptor potential cation channel subfamily C member 7)
- TNS2 (tensin 2)
- MOGAT2 (monoacylglycerol O-acyltransferase 2)
- VAV3 (vav guanine nucleotide exchange factor 3)
- AKAP13 (A-kinase anchoring protein 13)
- ARHGEF28 (Rho guanine nucleotide exchange factor 28)
- PNPLA2 (patatin like domain 2, triacylglycerol lipase)
- TRPC6 (transient receptor potential cation channel subfamily C member 6)
- PRKCG (protein kinase C gamma)
- DAGLA (diacylglycerol lipase alpha)
- PRKCA (protein kinase C alpha)
- GAL3ST1 (galactose-3-O-sulfotransferase 1)
- DGKK (diacylglycerol kinase kappa)
- DAGLB (diacylglycerol lipase beta)
- RASGRP1 (RAS guanyl releasing protein 1)
- LIPC (lipase C, hepatic type)
- PLCB4 (phospholipase C beta 4)
- PLPP3 (phospholipid phosphatase 3)
- SLC27A1 (solute carrier family 27 member 1)
- PLCG2 (phospholipase C gamma 2)
- RASGRP2 (RAS guanyl releasing protein 2)
- PRKD2 (protein kinase D2)
- RAPGEF2 (Rap guanine nucleotide exchange factor 2)
- PRKCH (protein kinase C eta)
- UNC13B (unc-13 homolog B)
- PNLIPRP2 (pancreatic lipase related protein 2 (gene/pseudogene))
- RASGRP4 (RAS guanyl releasing protein 4)
- PNLIP (pancreatic lipase)
- PLCZ1 (phospholipase C zeta 1)
- AWAT2 (acyl-CoA wax alcohol acyltransferase 2)
- SGMS1 (sphingomyelin synthase 1)
- ARAF (A-Raf proto-oncogene, serine/threonine kinase)
- VAV2 (vav guanine nucleotide exchange factor 2)
- ROCK2 (Rho associated coiled-coil containing protein kinase 2)
- DGAT2L6 (diacylglycerol O-acyltransferase 2 like 6)
- MOGAT1 (monoacylglycerol O-acyltransferase 1)
- PLEKHM1 (pleckstrin homology and RUN domain containing M1)
- MOGAT3 (monoacylglycerol O-acyltransferase 3)
- CEL (carboxyl ester lipase)
- PCYT1A (phosphate cytidylyltransferase 1A, choline)
- DEF8 (differentially expressed in FDCP 8 homolog)
- DGKA (diacylglycerol kinase alpha)
- PRKCD (protein kinase C delta)
- DGAT2 (diacylglycerol O-acyltransferase 2)
- PLCG1 (phospholipase C gamma 1)
- CDC42BPA (CDC42 binding protein kinase alpha)
- PLCD4 (phospholipase C delta 4)
- DGAT1 (diacylglycerol O-acyltransferase 1)
- CDC42BPB (CDC42 binding protein kinase beta)
- CDIPT (CDP-diacylglycerol--inositol 3-phosphatidyltransferase)
- MYO9B (myosin IXB)
- TRPC3 (transient receptor potential cation channel subfamily C member 3)
- CDC42BPG (CDC42 binding protein kinase gamma)
- DGKQ (diacylglycerol kinase theta)
- PRKCI (protein kinase C iota)
- PNLIPRP3 (pancreatic lipase related protein 3)
- PNPLA3 (patatin like domain 3, 1-acylglycerol-3-phosphate O-acyltransferase)
- PRKD3 (protein kinase D3)
- DGKB (diacylglycerol kinase beta)
- LPL (lipoprotein lipase)
- PITPNM1 (phosphatidylinositol transfer protein membrane associated 1)
- UNC13C (unc-13 homolog C)
- BRAF (B-Raf proto-oncogene, serine/threonine kinase)
- LIPE (lipase E, hormone sensitive type)
- PLCH1 (phospholipase C eta 1)
- AGK (acylglycerol kinase)
- PLCB3 (phospholipase C beta 3)
- LIPG (lipase G, endothelial type)
- CHPT1 (choline phosphotransferase 1)
- ROCK1 (Rho associated coiled-coil containing protein kinase 1)
